regulation of small GTPase mediated signal transduction
Bos taurus, Gene Ontology annotations

Any process that modulates the frequency, rate or extent of small GTPase mediated signal transduction.

Identifier: GO:0051056
Synonyms: regulation of small GTPase-mediated signal transduction
Parent terms: is a regulation of intracellular signal transduction
Regulates: regulates small GTPase-mediated signal transduction
Child terms with annotated genes: regulation of ARF protein signal transduction (20); regulation of Rab protein signal transduction (2); regulation of Ral protein signal transduction (2); regulation of Rac protein signal transduction (19); regulation of Rho protein signal transduction (58); regulation of Ras protein signal transduction (35); positive regulation of small GTPase mediated signal transduction (45); negative regulation of small GTPase mediated signal transduction (39)
Aspect: biological process
Evidence codes: IEA electronic annotation

Genes annotated directly: involved in, IEA (24):
ARHGEF10 RAP1GAP RALGAPA1 SIPA1L3 TSC2 RAP1GAP2 ARHGAP29 RALGAPB CHN1 SIPA1 GMIP ARHGAP20 ARHGAP22 ARHGAP25 SIPA1L2 CHN2 ARHGEF10L SIPA1L1 ARHGAP35 ARHGAP18 ARHGAP45 GARNL3 RALGAPA2 ARHGAP24

Further genes annotated to more specific terms (137):
A0A3Q1NGJ3, ABCA1, ABL1, ABR, ABRA, ADGRG1, APOA1, APOE, ARF6, ARFGAP1, ARFGEF1, ARFGEF2, ARFGEF3, ARHGAP12, ARHGAP30, ARHGAP44, ARHGDIB, ARHGEF15, ARHGEF16, ARHGEF18, ARHGEF3, BCL6, BCR, CADM4, CCDC125,
CDC42SE1, CDC42SE2, CGNL1, CHORDC1, COL3A1, CRK, CRKL, CUL3, CYRIB, CYTH1, CYTH2, CYTH3, CYTH4, DAG1, DENND4B, DLC1, DOCK10, DOCK11, DOCK6, DOCK8, DOK7, EPHB2, EPO, EPS8L2, EPS8L3,
ERBB2, F11R, F2R, F2RL1, FBP1, FBXO8, FGF10, FLCN, FNTA, FOXM1, FXR1, GABARAP, GBF1, GIT1, GIT2, GPR4, GPR55, IGF1, INS, IQSEC1, IQSEC2, IQSEC3, ITSN2, KANK1, KANK2,
KBTBD6, KCTD13, LAMA1, LPAR1, LRP4, LZTR1, MAPKAP1, MAPRE2, MMD2, MUSK, MYO9B, MYOC, NOTCH1, NOTCH2, NRP1, NTRK1, NUP62, OGT, PICALM, PIK3CB, PIK3CG, PKP4, PLXNB1, PSD, PSD2,
PSD3, PSD4, RABL3, RALGPS1, RALGPS2, RASA2, RASA3, RASA4B, RASAL1, RASAL3, RASGRF1, RASGRP1, RASIP1, RIPOR2, SCAI, SEMA4D, SGSM3, SH3BP1, SHOC2, SPRED1, SPRED3, SPRY1, SPRY2, SPRY4, SRC,
STAMBP, STARD13, STARD8, SYDE1, SYDE2, SYNGAP1, TAGAP, TGM2, TNFAIP1, WHR1, WNT4, WNT5A
